Disease: Infantile-onset inflammatory bowel disease-hearing loss-recurrent infections syndrome
Species: Homo sapiens
Database: Orphanet rare diseases and associated genes
Identifier: ORPHA:714423
Parent terms: is a Rare syndromic genetic deafness; is a Rare immune disease with inflammatory bowel disease; is a Immune dysregulation disease with immunodeficiency

Associated genes (1):
- STXBP3 (syntaxin binding protein 3): disease-causing germline mutation(s), PMID:33891011
